hypothalamus cell migration (GO:0021855)
Danio rerio, FishEnrichr library GO Biological Process GeneRIF Predicted zscore

Set type: genes predicted for the term from their co-expression with genes already linked to it

Genes (72):
isl1a, id2a, fgfr3, rpl36, hnf1ba, cldn5a, her2, ascl1a, slc12a3, cyp26b1, slc4a2a, dla, sema3d, rps19, fezf2, smad9, trib3, rln1, fzd8a, mkxa, cdh6, shhb, camk1db, arxa, sparc,
abcc6a, srgap2, wnt16, hbaa1, crabp2a, igfbp3, en2a, slc26a6l1, nog2, dbx1b, smad1, scube1, col9a1b, ebf3a, foxg1a, fgfr2, rasl11b, egf, bmp3, slc5a12, clint1a, six3b, pitx3, s1pr1, ihhb,
otpb, eps15l1a, nr2f2, tshz1, col2a1a, sfrp5, agr2, ren, gnb1a, her8a, chd5, maptb, nr2f1a, chrm2a, ptmab, rpl22, lrp2a, her12, entpd5a, hsp90aa1.2, robo4, ntn1b
